# SPIB (Spi-B transcription factor)

Organism: Homo sapiens
Source: ChEA3, ReMap ChIP-seq library
Content: genes near the strongest ChIP-seq peaks of the factor, merged over experiments

Putative targets (1448):
MT-TG MT-ND3 MT-CO3 MT-ATP6 MT-ATP8 MT-TK MT-TR MT-ND4L MT-CO2 MT-TD MT-TS1 MT-ND4 MT-CO1 MT-TY MT-TC MT-TN MT-TA MT-TW MT-ND2 MT-TM MT-TQ MT-TH MT-TI MT-TS2 MT-TL2
MT-ND5 MT-ND1 MT-TL1 LINC01215 MT-RNR2 MT-TV MT-ND6 MT-TE MT-CYB MT-RNR1 MT-TF MT-TT MT-TP SYK MIR1208 CIITA MIR7848 SP110 MACC1 RFTN1 MIR1207 RNU6-390P GPR18 MIR4736 SIGLEC14
SIGLEC5 LINC02397 MIR142 ADAM19 SP140 CYTH4 PLCL2 IL10 TSPOAP1 LPAR5 NCF2 IKZF1 BCL2A1 ACRBP CLECL1 TSPOAP1-AS1 INPP5D PCBP1-AS1 WFDC21P RHEX SELPLG TEX41 IRF1 RAC2 CTSE
ST14 PCBP1 HERPUD1 UCP2 CMKLR1 SUPT4H1 ADRB2 CD69 IGLV4-3 TMEM273 ADORA3 RNU4-60P RN7SKP226 PDCD1LG2 TAGAP TRAJ23 TRAJ22 TRAJ24 SERPINB9P1 TRAJ21 EDEM1 PPFIBP2 TRAJ20 TRAJ25 TRAJ19
TRAJ18 TRAJ26 TRAJ17 BCL11A TRAJ16 ITPR1 TRAJ14 TRAJ13 ITPR1-DT TRAJ12 LINC02576 TRAJ11 RASSF2 TRAJ27 VAMP5 AFF3 IL19 CORO1C CD44 TRAJ10 TRAJ28 MIR4505 FGL2 CCDC69 RNU6-792P
CEP68 IGLV3-1 DTX1 CD47 MIR7846 HEATR6 MIDEAS TNFRSF1B TRAJ29 CD1D TRAJ9 MIR4513 UBC LINC01160 SNN TRAJ30 SMC6 CNTN4-AS1 RN7SL126P TRIP10 WDFY4 NFKBIE GPR108 MYCBP2 RNA5SP482
PLCG2 CD274 CD180 GDI2 DLGAP1-AS1 HCK MIR6791 RNU6-710P TRAJ7 MIR5188 SMAD3 LINC01627 TMEM131 GM2A TMBIM6 IGLV3-19 PREX1 CD226 SESN3 TRAJ31 LINC00690 FMNL3 TPRG1-AS1 SLC35B2 TPRG1
CD82 ING4 HSH2D MIR6780A MSGN1 TRAJ6 CSK SFTPB RAB8A RN7SL692P PIGR NEAT1 FPR1 TRAJ5 IFNAR2 RNU6-970P TRAJ32 RNU6-454P RNU6-700P EHF SH3BP5 SIGLEC7 ITGAX IL6 FPR3
LINC01704 IL21R CXCR4 IL2RA IGLV3-21 PRUNE2 LINC01816 TRAJ33 SIGLEC9 TRAJ4 RNU2-6P KLHL6 PTPRJ-AS1 LAPTM5 PNP LINC01754 KLHL6-AS1 C3 IRF5 TMSB10 SERPINB9 DLGAP1-AS2 OAS1 SASH3 H2BC7
PIP4P1 TRAJ3 H2AC7 CXCL17 HMOX1 TRAJ34 MIR5571 MIR3692 RNU5F-1 TMEM151B H4C5 H3C4 ARHGAP17 TRAJ2 KCNA2 CCR6 TRABD2A MIR4647 RNU6-756P IL1A SIGLEC10 AOAH SH2D3C CD55 ASCL4
TRAJ1 SPIB ZNF175 ERAP2 TRAJ35 DIPK1A VAMP8 GGCX LINC00309 CLPTM1 APOC2 IGF2R RN7SL470P RNU4-25P USF1 IGLL5 RNU6-497P LINC01353 RNU2-69P PLXNA4 APEX1 RN7SL116P ALDH2 OSGEP APBB1IP
PPM1M RN7SL734P TRAJ36 TRAC H4C4 LINC02255 FCMR KIAA0087 SCIMP MIR4645 ZNF592 LIMD1 MIR5579 RNU7-181P ALOX5AP REL-DT HSP90B1 RNU6-563P BHLHE41 REL MIR3652 SMG9 DUSP5 TRAJ37 DNAAF11
RN7SKP193 RN7SL449P ADPRH RNU7-169P ARHGAP30 PLCL2-AS1 AICDA KDM6B RIPOR1 DENND2D LSP1 GPR183 BTK RPL36A RPL36A-HNRNPH2 TXNIP MIR5194 NUP160 LINC01814 FCAMR AGFG2 MIR6881 CFLAR-AS1 KCNC3 PARP15
VIPR1 TNS3 CD86 ADORA2A FKBP2 TCL1A CDCA7L NABP1 APOC4 APOC4-APOC2 CLEC12A RASA3 TRAJ38 MYBPC2 MIR708 CASP10 RNU6-63P CDK9 CLEC12A-AS1 COL4A2-AS2 MIR3960 KRAS ITPR2 ITPKB-IT1 ZC3H12D
TRAJ39 SSPN IGLV3-22 LINC00462 MIR4698 RAB7B GSDME TWF2 RDUR PRDM4 SLC35E1 RAB5IF CYREN ID3 SH3BGRL3 ANKRD44 CD37 BHLHE40-AS1 SH3BP1 TENM4 KLHL33 IGLV4-69 CCRL2 ODF1 CCL22
BHLHE40 CX3CL1 H2BC6 RNF181 MYL4 MIR4420 MIR4703 ITPRIP PPP1R14B TOP3A NDUFV2 FYCO1 TCL1B TMEM243 SMCR8 SEC11A FAM53B-AS1 FTL TRAF3IP3 CHI3L2 FCHSD2 IGKC MIR4708 C1orf74 RN7SL842P
OAS3 RNU6-65P IGLV2-18 TSTD1 WDR7-OT1 PTPN22 MDS2 TRAJ40 IGLJ1 PRKCD OR13C7 CNR2 ARHGAP22 RNU5D-1 RN7SL337P STK4 RNU2-52P STK4-DT CLEC17A RNU6-677P RBM17 LINC01929 PIM2 AP4B1-AS1 LINC02470
LINC01888 LINC01077 MIR200CHG NCKAP1L BMF ITGB7 RNU6-919P CDC42SE2 GGA1 MIR200C NCOA3 MIR4298 MIR6069 VEGFB IL18BP PTPN1 TRAF1 GIT2 FLOT2 IGLC1 ANKRD13A EPN1 ANKRD44-IT1 NBEAL2 PSMA2
MRPL32 MIR141 TMEM88 BMF-AS1 PLA2G6 AP2S1 BTG2-DT FBXW7 MIR4453HG PLCB3 SNHG15 SENCR LINC01004 RNU7-45P ITPKB-AS1 WSCD2 MIR4453 BTG2 NEDD9 C1orf162 CCM2 RN7SL798P TRAJ41 DUSP22 KMT2E
ZC3H7A NR1H2 KMT2E-AS1 MYL12B RNU6-565P SNORA9 TOMM34 NIN C19orf84 MACC1-AS1 SPRED2 RNU6-917P SAT1 RNASE1 MAPKAPK2 JARID2-AS1 LINC02391 LINC02898 RNU6-1082P TRAJ42 VSIG2 SUB1 KLHL14 MIR3909 IGKJ5
DHRS9 NFX1 MIR6738 LINC02332 IRF2 KCNN4 SOCS3 TEAD2 GRAMD4 ANKRD33B-AS1 IGKJ4 DKKL1 NDUFS2 UPK3A DUS2 MDFIC PIK3CD LINC01890 SLC38A2 HERPUD2 VASP MIR6509 B4GALT1-AS1 SIAH1 BTBD19
SORL1 HSP90AB1 AGAP2-AS1 NR3C1 CCDC12 TRAJ43 IGKJ3 RN7SL341P MIR378I CAP1 B4GALT1 ATF5 NAPSA PCED1B-AS1 RN7SL416P TUBB4A CD80 IGKJ2 CYB5D1 ADAMTS4 MIR3135A MFAP5 IL4I1 NUP62 RNU6-927P
GORASP1 RN7SL42P SIRAL2 CNPY3 RNU6-948P RNU6-797P TLR4 CASP8 DAO IL6R CYRIB DPEP2 ARHGAP31 MTMR14 CTSC LINC00870 MIR6088 GPR137B RNU6-735P MIR4751 IGKJ1 IL6R-AS1 LHFPL3-AS2 TNFRSF13C TTC21A
ESAM IPCEF1 MIR4657 TRAJ44 PTPN6 LINC02219 RIPOR2 MPEG1 SIMALR CYFIP2 IGLJ2 BIK RASSF4 MIR548S TNNI2 MRPS18A PIK3CD-AS1 TMEM72-AS1 UBE2H IGLV2-23 JARID2 LINC-PINT NAGK ARHGAP25 RNU5E-6P
AKT1S1 MKLN1 ZNF318 PNKP KIF14 PRKAR1A MIR3945 IRF4 CX3CR1 BLNK RN7SL174P FCRLB SSH1 RN7SL592P SCARNA12 RCSD1 IL10RA LIM2 MAFF ARHGAP31-AS1 DYNLT4 RN7SKP211 TBC1D17 DPEP3 FCRL2
CTF1 REM2 ARHGDIB CD68 MIR3161 MIR4750 TNFSF9 TRAJ45 RNU1-88P SLC6A16 LIPE FOXJ2 GNLY ALG2 SNORA67 SEC61B KCNV2 RN7SKP55 IER5 U2AF2 RN7SL2 OTULINL PIM3 SNORD10 RNU6-1262P
MYO1G LINC01960 TRERNA1 RNU6-1194P LINC00970 BCL7C SNORA48 MMD BTG1 TRAJ46 IGLC2 LINC01298 FRMD8 B3GNT6 RN7SL672P SLC37A1 ETV3 MIR762 DNAJC4 EIF4A1 TAMALIN CCR7 LINC00184 MIR6821 RNVU1-32
TMEM174 CHD4 RSPH1 CYRIA MIR642A EDN1 TRAJ47 RNU6-451P H2BC8 LINC01619 NFKB1 LINC02324 PMAIP1 TOP1 STK40 ST3GAL2 CYBB CD74 GSK3A CHIT1 MIR6775 CAMK4 NECTIN4 CTSZ BLK
LINC01973 MTIF3 FPGS LRP10 PURB H2AC8 BATF CCR5 EPB41L1 CCDC88C GRHPR RN7SL236P RNU2-60P FCRLA LY86 FFAR2 MIR612 RN7SL326P JAML PLA1A MIR3945HG RAB12 LRRC25 WDFY2 NRROS
PIGX HDAC3 RELL2 RNU6-487P CHD9 SIGLEC6 MPDU1 CUEDC1 KLRB1 MARCHF6 DHRS13 USP39 MYC PAX5 ACOT9 LMAN1L PRG2 KASH5 PTP4A2 SLC25A45 RARG IFNA6 IFNAR1 PANDAR TLR9
DUSP6 IRF2BP2 RNU7-1 RUFY1 TMEM150A GIPR PDE8A RXFP4 MIR6076 PIK3CA LYST MANBAL TMPRSS13 LINC01845 RNY1P6 PGS1 STEAP2 LINC02363 PARP9 S1PR1 CDKN1A CD52 SHISA8 PLEK AHNAK
RTN2 SGO1 RN7SL39P WDR91 FCER1G SLC35A2 PEA15 IGFL3 TFEC QPCTL USP4 LINC01063 DEPDC5 PDCD4 SNRPD2 NRP2 LINC02694 PHB2 DTX3L EPM2AIP1 MLH1 DHTKD1 SAP25 DPP4 EMG1
LINC00251 CLNK CCND2 TRAJ48 SLA MAP3K5 TICAM2 TLR10 UBXN11 MEPCE IGLJ3 ZNF775 RN7SL20P NR4A1 TAB2-AS1 ERICH3 MCM3 GLA PDCD4-AS1 MS4A12 ZCWPW1 PPP6R1 RNU6-535P CFAP58-DT C12orf57
FLI1 ACTR3 MIR548H2 KIAA1614 COLQ FER1L6-AS1 PIP4K2A RNA5SP301 RN7SL704P RN7SL187P ZNF526 DEDD2 CFAP58 CASC11 RN7SL632P HNRNPH2 RNU6-947P RN7SL368P CNDP2 NLRP6 GPR141 EPDR1 RNA5SP387 LRRC8D SLC41A2
RPE COPS7A CBFA2T3 CKAP2L NEDD4L TSPAN31 SIRPB2 ACSL1 MIR4799 PTPRJ ABRACL PIK3CG MIR7852 PLAUR RNU6-1224P TRAJ49 TMSB4X MIR4524B SRSF5 RASA3-IT1 FBXO34 PPM1N SEMA3C SH2D3A DGUOK
MCM5 RNU6-728P YRDC PTH2 DDIT4-AS1 IGLC3 LRRK1 GLIPR1 ATP1B1 IL1B CBLB CCND2-AS1 GFY PGGT1B ATP13A1 FAM174B CCDC126 SLC15A4 CREBL2 CTSB HSPB3 COMETT STARD5 MANBA HSPBP1
BAX C1orf122 RAB31 NAIF1 SLC25A25 IGLV3-16 DLEU2 BIRC3 IGFL2 CFAP97 ZHX2 TMC3-AS1 AMN TRAJ50 IGFBPL1 KIAA0040 DDIT4 TRPT1 RBBP5 TMEM119 TUBB1 ERF BSPRY ARF3 MTHFD2
REEP5 TMEM247 CCR10 CFAP263 RNA5SP302 MIR4774 STEAP1B MET KLHDC9 LINC02541 RNU6-1274P SLC9A8 DDX54 RITA1 PRDM11 LINC02205 SERPINH1 IFNA13 FCRL1 F13A1 NUDT22 SENP3-EIF4A1 TNFSF10 RNU6-23P POLD1
LINC00996 LBR PPCDC RNU1-32P RNU6-574P SAILR RNU4ATAC15P SLAMF7 RNU6-212P LINC01558 PACC1 DUSP16 OR2B11 MIR650 RN7SL413P UCP3 PRR14L ITGB1-DT TCF4-AS1 ITGA2 IGLV2-8 PLAAT2 AGAP2 GRK6 DNASE1L3
YDJC DIAPH1 SSTR3 RNU6-952P REPIN1 BRSK1 MIRLET7G BEAN1-AS1 ERP29 TMEM116 GNAO1 CDC27 PGGHG MOB1A PLK3 MIR5787 MIR3925 SLC12A4 SENP3 HOXA1 SFI1 TAPBPL CD27-AS1 PFN3 HOTAIRM1
ETS1 GLRX IGLJ4 UMODL1 ZNF296 HIP1 MCF2L MIR1301 EMILIN2 CPVL PADI2 SUSD6 PITPNM2-AS1 CHMP5 MPZL3 CLLU1-AS1 CXXC5-AS1 BAG1 RN7SL3 MIR4732 GEMIN7 LINC01907 MARK4 F12 RNU4-46P
CNTNAP1 POLR3GL PPP1CA MIR144 PLGRKT ANKRD34A KIF2C NUP210 SNX25 DELE1 RNF14 ISG20 ASCC1 CLEC2A CD27 ZNF860 WNT10B CCDC116 THEM5 LINC02292 MIR190B CCDC106 MIR451A TRIM38 SGO1-AS1
SFT2D1 HJV BTN2A2 ZNF384 ARPC5 DOP1A NDUFB7 TRAJ52 ITGAL CYP11A1 B4GALT3 UVRAG SNORA70E LY75 LY75-CD302 CXXC5 ERCC1 IGLC7 ICOS RN7SL38P IGLV6-57 TBXAS1 RNF216-IT1 RTKN GNAI2
DNAJB13 FBXO24 TPM3 SAMMSON RNU6-781P PDE6H IGLJ7 APOA2 NSMCE1 PRND GALNT1 IGLJ5 POLD4 TGFBR2 RNF19B RN7SL794P NEMF KLF9 HIPK2 CNP LINC01979 RNU7-79P LINC02413 RNU6-1127P UNC93B1
ALDH3B1 GYS1 RN7SKP141 DAZL MIR5196 LINC02217 IGLJ6 EFCAB12 PPP3R1 RGL1 TRAPPC14 NFYC-AS1 GMIP LHFPL1 ESYT1 DOCK2 IFT122 ZNF710-AS1 APOBEC3H ZC3H10 CHST2 SLC43A3 ABT1 IGLV8-61 RUVBL2
RN7SL836P MBD4 COTL1 CSF1 MIOS DIPK2A PTCRA ATOSA UBE3D SLC2A1-DT NFYC H2BC5 SIGLEC11 MTCL2 IGLV1-47 RNU6-940P ERP27 PIANP IGLV5-48 VAV1 CLEC2D CDC42BPG TNFSF13 LINC01354 SLC2A1
TRAF3 MIR4658 FPR2 RFX1 CARNS1 ALDH1L1 ST6GALNAC4 IFITM5 BMP10 MIR4492 TGIF2-RAB5IF LINC00528 NRGN ATXN10 TRAK1 FCRL5 LINC00348 OSBPL11 LYN RCAN1 RN7SL288P TLCD1 EIF4ENIF1 TTLL1 GPBAR1
SPATC1 IGLV3-9 WNT1 MIR4432 EML2 ANAPC16 RN7SKP9 SERPINB1 RN7SL466P RN7SL306P NADK MIR548P RNA5SP66 CXCR3 RPL41 SYNE3 LINC01897 BIN2 FOSB MIR4300HG CYCS PARP10 IGLV11-55 LINC01162 MIR1537
ZNF101 OR10P1 ABCB4 VWA3B TOMM40L RNASE10 STEAP4 ZFP36L2 FCHSD1 PLEKHO1 LAT2 TRAF4 SOS1 IQSEC1 SCEL DYRK4 IRGC ANXA13 KLHL9 CNPPD1 ABCA7 RPS6KB2 LINC00332 CFAP418-AS1 DDX59
IZUMO4 EVI2B IRAG2 GPR152 CABP4 LINC01126 TMBIM1 RNU6-28P PIK3CD-AS2 GEMIN7-AS1 MIR4519 PPP1R37 GAL3ST4 MANEAL XXYLT1-AS2 BCL2L15 LINC01538 MIR762HG ABCB11 GSG1 RETREG2 MIR6513 RN7SL36P SOX15 RN7SL334P
RNU6-987P SF1 PDXP KCNMA1 RNU6-78P RNU6-891P MOB3A TMEM71 SUMF1 SNORD65C LIMD2 CORO1B BEND5 DLEU7-AS1 RIC1 LRCH4 ZBTB17 PTGIR SCAMP2 ISCU PFKFB3 AMN1 CHRAC1 SART3 RNA5SP69
MIR5187 RFC2 DENND1C USP3-AS1 LINC01825 TGIF2 UNC119 NSFL1C ARPC4 MIR6851 RN7SL8P SLC61A1 MLKL THUMPD3 KDM7A-DT KDM7A ECE1 TADA3 TMEM134 ARPC4-TTLL3 CAB39 DLGAP4-AS1 SRGAP3 LINC01805 MYL12A
GPNMB CHCHD6 MIR99B CD79B INSIG2 TRIM55 MX2 BID CD83 NEK8 DTNBP1 PTOV1-AS2 MSL3 ARHGEF7-IT1 MIEF2 CD40 SLC6A12 AIP H3C6 RNU5F-4P PTPRCAP H1-4 FAM120AOS LSM10 PDLIM7
ZP3 ZNF710 ATP6V1E2 C2orf68 CELA1 RNU6-1211P SCAMP4 FCSK DEPP1 MIRLET7E RNA5SP425 KCNA5 LINC01132 RNASE6 INO80B ADAT3 CTU1 HACD4 LINC02038 SERPINB8 INO80B-WBP1 ARL11 RHOQ SLC16A4 RPS6KB2-AS1
CREB3L2 MCTP2 TMEM154 ARF6 PPP1R35 IFNA5 RNU1-64P AAMP PNKD RNA5SP158 LINC02313 OTUD5 C2CD4D FLII BPGM KIAA0930 ELP2 KLF6 CYP19A1 AKR1D1 SLC39A6 FBXL22 NUMA1 CAMK2D CTSS
IRF2BP1 POU2F2 FAM120A MIR6771 APOBEC3B LRTOMT MLF2 PTMS DCUN1D3 STEAP2-AS1 ERI2 OLFML1 MIR602 PRIM1 GPR82 SLC7A6 FFAR1 MC2R TRIM2 PROX2 DOP1B HSD17B6 CLEC16A TRAJ53 WDR31
SNX10 PRDX1 SEL1L3 BLOC1S6 LINC02111 RAD18 MIR7850 F11R RN7SL575P NFIB SLC25A19 MARCHF9 ZSWIM6 GHRH RNF44 CDHR2 STOML1 PHC1 PML ZNF768 CASQ1 NUAK2 MIR125A PROX1-AS1 LYRM1
ARMH1 DGKZ LAMTOR1 RN7SL684P FAM167A IKZF3 EPN2-AS1 ALDH1L2 CBR3-AS1 UBAC2 LINC00396 RN7SL311P PRM1 SPACA6 TMEM53 RNU6-766P UBAC2-AS1 CXCR5 WIPI1 MIR3174 F2R PLCB1-IT1 RNU6-440P
